increased level of Okazaki fragments
Schizosaccharomyces pombe, PomBase single-locus phenotype annotations

A cell phenotype observed in the vegetative growth phase of the life cycle in which Okazaki fragments, the DNA segments produced by discontinuous synthesis of the lagging strand during DNA replication, are present at greater levels than normal.

Identifier: FYPO:0001815
Synonyms: accumulation of Okazaki fragments; accumulation of Okazaki fragments during vegetative growth; increased level of Okazaki fragments during vegetative growth; Okazaki fragment accumulation
Parent terms: is a increased level of substance in cell during vegetative growth

Genes whose perturbation gives this phenotype (2):
- cdc17 (ATP-dependent DNA replication ligase Cdc17): cdc17-K42 (amino_acid_mutation, Not assayed or wild type, Other) PMID:597860
- rhp18 (postreplication repair E3 ubiquitin-protein ligase): rhp18delta (deletion, gel electrophoresis) PMID:28481910
